Organism: Saccharomyces cerevisiae S288C
Source: Gene Ontology annotations
Aspect: cellular component
Evidence codes: IBA biological aspect of ancestor; IDA direct assay; IEA electronic annotation; IPI physical interaction

Genes annotated directly (2):
- BFA1 (Bfa1p): part of, IPI with BUB2 PMID:11493673; IDA PMID:25658911; IPI PMID:25658911; IEA; 1 more
- BUB2 (Bub2p): part of, IPI with BFA1 PMID:11493673; IDA PMID:25658911; IPI PMID:25658911; IEA

GO term: SIN/MEN two-component GAP complex
A protein complex that acts as a two-component GTPase-activating protein for the Tem1/Spg1 GTPase, thus regulating a signal transduction cascade (the mitotic exit network, MEN, in budding yeast; the septation initiation network, SIN, in fission yeast), which is required for mitotic exit and cytokinesis. The complex keeps the GTPase inactive until the spindle is properly oriented, thus inhibiting MEN/SIN activation.
Identifier: GO:1990334
Parent terms: is a GTPase activator complex; part of spindle pole body
